# Anhydrotic Ectodermal Dysplasias

Organism: Homo sapiens
Source: DisGeNET, curated associations
Class: Congenital Abnormality

Associated genes (4):
- GJB6 (gap junction protein beta 6): score 0.31; CTD; 0 papers
- RHOA (ras homolog family member A): score 0.30; CTD; 1 papers
- ITGB4 (integrin subunit beta 4): score 0.30; CTD; 1 papers
- BMS1 (BMS1 ribosome biogenesis factor): score 0.30; CTD; 0 papers

UMLS: C1706004
